Transcription factor: SOX10 (SRY-box transcription factor 10)
Species: Homo sapiens
Database: ChEA3 tissue library, prostate
Content: genes co-expressed with the factor in samples of this tissue

Co-expressed genes (300):
CNN1, ACTG2, CLIP3, CSRP1, LIMS2, TAGLN, ALDH1A2, WFDC1, RBPMS, ADGRA2, CBX7, ACTA2, ADAM33, GSN, TNS1, KCNMB1, ZBTB4, ACACB, BOC, TTLL3, TPM2, FBLN1, ANGPTL2, GPRASP1, SMTN,
MEIS1, MYLK, SPEG, KANK2, IRAG1, SLC27A1, ITIH5, ADCY5, SYNPO2, AOC3, ADD1, SSC5D, ITGA7, P2RX1, KANK1, TCF21, MYH11, COL14A1, LCAT, PGM5, JAM2, DENND2B, HSPB6, GTF2IRD2B, LTBP3,
TIMP3, ESR1, MATN2, RASL12, SPARCL1, NXPH3, DAAM2, NTRK2, GABBR1, TNS2, NFASC, ELN, LDB3, PYGM, TPM1, JPH2, MMP2, EZH1, CRY2, COL27A1, PRRT2, PCSK7, ASB2, MYL9, SORBS1,
ZSCAN18, MYO15B, SLC8A1, NLRP1, STAT6, PDGFRB, MASP1, DMD, ZNF423, MFAP4, AEBP1, HIC1, ARHGEF17, MYOCD, LTBP4, PPP1R12B, SGCA, MECP2, CACNA1C, TIMP2, COL16A1, ADCY4, PHLDB1, ARHGEF40, PRELP,
FILIP1L, SYNE1, CHRDL1, C1S, SHROOM4, PNMA8B, TRIM56, EMILIN1, ROR2, MSRB3, FREM1, GSTM2, MAP1A, SNRNP70, PLIN4, STARD9, LAMA4, PARVA, PCP4, ALDH2, SFRP1, SOD3, TRANK1, SORBS2, COL4A4,
NR2F2, FBLN5, KDM5D, JPH4, TGFB1I1, TNXB, PIP5K1C, ENG, SYNGR1, SLC12A4, FAIM2, GTF2IRD2, FNBP1, COL15A1, TCF4, ZNF516, STAT5B, PALLD, SIDT2, SERPING1, PTGIS, VAMP2, IGHV3-49, TEAD3, NHSL2,
EDNRA, TMEM63A, KIAA1755, MXRA5, SMG6, LENG8, ECHDC2, DCN, CALD1, AOPEP, KSR1, MAU2, SVIL, TSHZ2, SLC24A3, SNED1, FAM107A, ACCS, PALM, DMPK, HGSNAT, MEIS2, NISCH, MYO1F, NKD1,
PLEKHO2, STAG3L3, FOS, ITPKB, TACC1, ARMCX4, TPCN2, TCEAL2, GGT5, ENOSF1, LARGE1, BNC2, SULF1, IGKV1-17, BGN, FZD7, OGN, CACNA1H, IGLC7, MCAM, PARM1, PBX1, IGHV3-73, ITGA1, RASD2,
PLXDC1, FGFR1, POU6F1, DTX3, KANSL3, ACAP1, MRGPRF, SYNPO, IGHD, VSTM4, MLLT6, ISLR, IGFBP4, HIF3A, FLNA, NLGN3, FCGRT, IGKV2OR22-4, ITGA11, PODN, NFATC4, EEF2K, EFEMP2, FLCN, COL4A3,
IQCN, LDLRAD4, CCDC80, CRISPLD2, LRP1, TSPAN18, TSHZ3, MAN2C1, DES, WNT5B, CD74, GPM6B, CGNL1, FBXW4, EBF4, KLF2, PLEKHG2, MAOB, AMT, COL4A2, IL3RA, C1R, MGP, DACT1, LSAMP,
PDZRN3, OGG1, PDE5A, WTIP, FBXL7, TBX2, GARRE1, POLR2J3, RUNX1T1, HSPB8, RAPGEF3, NPIPA1, CST3, AP000347.2, SETBP1, PNPLA7, PDLIM7, TNRC6C, CALCOCO1, MBD6, TUBGCP6, IGKV2D-29, SNX33, SORBS3, KLHL29,
NEIL1, CRMP1, GALNT17, NR2F1, EPHB6, NTRK3, PRKCB, LHFPL6, CCN2, IGFBP5, NPIPB5, UBAP1L, CD93, PRRX1, ABCA8, NR4A1, SYMPK, A2M, MXRA7, PCDH10, SYTL4, RBMS3, INSR, HLF, C2CD3
